GO term: protein localization to endoplasmic reticulum
Species: Sus scrofa
Database: Gene Ontology annotations
Description: A process in which a protein is transported to, or maintained in, a location within the endoplasmic reticulum.
Identifier: GO:0070972
Synonyms: protein localisation in endoplasmic reticulum; protein localization in endoplasmic reticulum; protein localization in ER
Parent terms: is a protein localization to organelle
Child terms with annotated genes: maintenance of protein localization in endoplasmic reticulum (9)
Aspect: biological process
Evidence codes: IEA electronic annotation

Genes annotated directly: involved in, IEA (4):
STING1, ANK2, PPP1R15A, DDRGK1

Further genes annotated to more specific terms (9):
ERLEC1, FREY1, HSPA5, INSIG1, INSIG2, KDELR1, KDELR2, KDELR3, OS9
